cell-substrate adhesion
Drosophila melanogaster, Gene Ontology annotations

The attachment of a cell to the underlying substrate via adhesion molecules.

Identifier: GO:0031589
Parent terms: is a cell adhesion
Child terms with annotated genes: cell-matrix adhesion (17); substrate adhesion-dependent cell spreading (9)
Aspect: biological process
Evidence codes: IEA electronic annotation; IMP mutant phenotype

Genes annotated directly (5):
- if (inflated): involved in, IEA
- mew (multiple edematous wings): involved in, IEA
- mys (myospheroid): involved in, IMP PMID:20371600
- Pgant3 (Polypeptide N-Acetylgalactosaminyltransferase 3): involved in, IMP PMID:20371600
- Tig (Tiggrin): involved in, IMP PMID:20371600

Further genes annotated to more specific terms (18):
Fit1 scb ItgaPS4 mesh LanA Ilk dyl LanB1 Fit2 ItgaPS5 Ndg parvin Itgbn CG5639 zye m tyn LanB2
